# BRK1

Organism: Homo sapiens
Source: miEAA, NPInter mature

microRNAs (2):
- hsa-miR-1251-5p
- hsa-miR-543
